# dopamine neurotransmitter receptor activity

Organism: Macaca mulatta
Source: Gene Ontology annotations
Aspect: molecular function
Evidence codes: IEA electronic annotation

Combining with the neurotransmitter dopamine to initiate a change in cell activity.

Genes annotated directly: enables, IEA (5):
DRD1, DRD2, DRD3, DRD4, DRD5

Identifier: GO:0004952
Parent terms: is a postsynaptic neurotransmitter receptor activity
Child terms with annotated genes: dopamine neurotransmitter receptor activity, coupled via Gs (2); dopamine neurotransmitter receptor activity, coupled via Gi/Go (3)
